Organism: Homo sapiens
Source: Harmonizome dataset HPO Gene-Disease Associations
Set type: phenotype
Association: gene-phenotype associations by mapping disease genes to disease phenotypes
Measurement: association by data aggregation

Genes (14):
ABCC8, DIS3L2, EIF2AK3, FAH, GCK, GPC3, INS, INSR, ITS, KCNJ11, LBR, MEN1, PAX4, SLC16A1

Set: abnormality of endocrine pancreas physiology
A function abnormality of the endocrine pancreas. (Human Phenotype Ontology, HP_0012093)
Link: http://compbio.charite.de/hpoweb/showterm?id=HP:0012093
